Gene group: Ankyrin repeat domain containing (ANKRD)
Species: Homo sapiens
Database: HGNC gene groups
Description: Protein containing at least one ANK repeat, a conserved domain of approximately 33 amino acids, that was originally identified in ankyrin. It has been described as an L-shaped structure consisting of a beta-hairpin and two alpha-helices. Many ankyrin repeat regions are known to function as protein-protein interaction domains.
Identifier: HGNC group 403
Child terms with annotated genes: KN motif and ankyrin repeat domain containing (KANK) (4); POTE ankyrin domain containing (POTE) (14); Notch receptors (NOTCH) (4); N-Ank proteins (16)

Members (215):
ABTB1, ABTB2, ABTB3, ACAP1, ACAP2, ACAP3, ACBD6, AGAP1, AGAP11, AGAP2, AGAP3, AGAP4, AGAP5, AGAP6, AGAP7P, AGAP9, ANK1, ANK2, ANK3, ANKAR, ANKDD1A, ANKDD1B, ANKEF1, ANKFN1, ANKFY1,
ANKHD1, ANKIB1, ANKK1, ANKLE1, ANKLE2, ANKMY1, ANKMY2, ANKRA2, ANKRD1, ANKRD10, ANKRD11, ANKRD12, ANKRD13A, ANKRD13B, ANKRD13C, ANKRD13D, ANKRD16, ANKRD17, ANKRD2, ANKRD22, ANKRD23, ANKRD27, ANKRD28, ANKRD29, ANKRD30BL,
ANKRD31, ANKRD33, ANKRD33B, ANKRD34A, ANKRD34B, ANKRD34C, ANKRD36B, ANKRD36C, ANKRD37, ANKRD39, ANKRD40, ANKRD42, ANKRD44, ANKRD45, ANKRD46, ANKRD49, ANKRD50, ANKRD52, ANKRD53, ANKRD54, ANKRD55, ANKRD6, ANKRD60, ANKRD61, ANKRD63,
ANKRD65, ANKRD66, ANKRD9, ANKS1A, ANKS1B, ANKS3, ANKS4B, ANKS6, ANKUB1, ANKZF1, ARAP1, ARAP2, ARAP3, ASAP1, ASAP2, ASAP3, ASB1, ASB10, ASB11, ASB12, ASB13, ASB14, ASB15, ASB16, ASB17,
ASB18, ASB2, ASB3, ASB4, ASB5, ASB6, ASB7, ASB8, ASB9, ASPG, ASZ1, BANK1, BARD1, BCL3, BCOR, BCORL1, CASKIN1, CASKIN2, CDKN2C, CDKN2D, CLIP3, CLIP4, CLPB, CTTNBP2, DAPK1,
DGKI, DGKZ, DZANK1, EHMT1, EHMT2, ESPN, ESPNL, FANK1, FEM1A, FEM1B, FEM1C, FPGT-TNNI3K, GABPB1, GABPB2, GIT1, GIT2, GLS, GLS2, GPANK1, HACE1, HECTD1, IBTK, ILK, INVS, IQANK1,
KIDINS220, KRIT1, MIB1, MIB2, MPHOSPH8, MTPN, MYO16, NFKB1, NFKB2, NFKBIA, NFKBIB, NFKBID, NFKBIE, NFKBIZ, NRARP, NUDT12, OSBPL1A, OSTF1, PLA2G6, PPP1R12A, PPP1R12B, PPP1R12C, PPP1R13B, PPP1R13L, PPP1R16A,
PPP1R16B, PPP1R27, PSMD10, RFXANK, RIPK4, RNASEL, SHANK1, SHANK2, SHANK3, SLF1, SNCAIP, SOWAHA, SOWAHB, SOWAHC, SOWAHD, TANC1, TANC2, TEX14, TNKS, TNKS2, TNNI3K, TONSL, TP53BP2, TRANK1, TRPA1,
TRPC1, TRPC3, TRPC4, TRPC5, TRPC6, TRPC7, TRPV1, TRPV2, TRPV3, TRPV4, TRPV5, TRPV6, USH1G, ZDHHC13, ZDHHC17

Further genes annotated to more specific terms (38):
POTEC, POTEH, ANKRD62, ANKRD20A1, ANKRD20A2P, ANKRD20A4P, POTEE, NOTCH1, ANKRD24, POTEJ, POTEA, NOTCH4, KANK2, ANKRD7, POTEG, POTEKP, POTEB3, KANK1, ANKRD26, ANKRD30B, ANKRD30A, POTEB2, ANKRD18B, ANKRD20A3P, RAI14,
KANK4, ANKRD18A, ANKRD36, NOTCH2, POTEI, NOTCH3, KANK3, UACA, POTEM, ANKRD35, POTEF, POTEB, POTED
